Organism: Homo sapiens
Source: Harmonizome dataset HMDB Metabolites of Enzymes
Set type: metabolite
Association: protein-metabolite associations by manual literature curation
Measurement: association by literature curation

Genes (34):
DGAT2 SLC27A1 CES1 DGAT1 CPT1A LPL LIPG PNLIPRP1 LIPA PLB1 CETP APOB PNLIPRP2 APOE CPT1B APOA5 LIPE APOA4 P4HB APOC3 CD36 MGLL MTTP PNPLA4 MOGAT1
LIPC MOGAT2 APOA1 CPT2 CEL PNPLA3 PNLIP MOGAT3 LIPF

Set: TG(22:4(7Z,10Z,13Z,16Z)/20:0/22:5(4Z,7Z,10Z,13Z,16Z))
Link: http://www.hmdb.ca/metabolites/HMDB54677
